PMC9710780-pone.0278155.s001.xlsx-Down-reg DEG-L4
Homo sapiens, Enrichr library Rummagene signatures

Study: PMC9710780
Set type: gene sets mined from supplementary tables of open-access papers
Resource: https://rummagene.com/

Labelled down (284):
PDZD8, MPPED2, ZFR2, PRKRIP1, DLGAP4, MTHFD1L, FSTL4, TMEM38A, ZNF609, GABBR2, SGCD, GPM6B, SCFD2, SLC25A36, HABP4, NCALD, PDE7A, DGKI, CLMP, PTPRS, DNAJC5G, SV2B, SPRED2, CSGALNACT1, KLHDC10,
GMDS, TARBP1, CREG1, ELAPOR1, FAM78B, FBXO16, DDX10, VWC2, FKTN, SULT1A2, HIVEP2, NALCN, EXOC1, CACNG3, SNTB2, SVOP, GPI, FAM184A, ABCB9, UBAC2, RNF24, BACH2, MEF2A, ESYT2, TMOD1,
TRAF3, METTL15, PFKFB3, PHC2, CCPG1, SOCS5, MMP17, RIMS1, PRKCA, PTH2R, TMEM120B, ACYP2, HSD17B12, VOPP1, SNRNP70, ADGRB2, PLXNA4, HECTD2, ABL1, SLC44A5, TMCC1, ST6GAL2, UNC13A, DTNA, PHACTR3,
SH3RF1, NLN, RABEPK, PTCHD4, TRPM3, INTS10, SYNJ2, NRXN3, MTR, SMURF1, KCNB1, ITPK1, RHOBTB2, CERS4, KIAA1217, TRMT9B, AGPAT4, PLCL2, EPC2, JARID2, MARCHF4, KMT5B, CMYA5, CHKA, FRMD6,
TNK2, TASP1, SULT1A3, KIAA0319L, CUX1, UST, LRFN2, TRIM9, PCSK1, PCNX4, EFR3B, HS6ST3, TENM2, TECPR2, RFX8, SULT1A4, ZSWIM5, MRAP2, CMSS1, RBM6, PRICKLE1, ZHX3, GPR158, TSPAN9, NAV2,
TPM3, EML6, MICAL3, RIMBP2, HOMER1, GPC1, SLC1A2, TSHZ3, RAB37, CFAP221, BRAF, OSBPL10, NCOA3, CES4A, NUMB, HNRNPL, SULT1A1, TMEM132D, RBFOX2, DLG5, JCAD, TRIM54, PHACTR1, CENATAC, FNDC3A,
APBA2, PHTF1, WSB1, ARNT2, SHANK2, TET3, GPATCH2, MICAL2, ERCC1, ERC2, RANBP10, SANBR, CAMK2D, TMEM178B, CMC2, EVL, ATF7IP2, UNC13B, CACNG2, PLEKHG1, REEP1, RASA2, SOBP, PKNOX2, BRINP3,
BICRAL, ZSWIM6, IFT43, DOK6, MAP3K13, PDE10A, OSBP2, SLC25A37, IGSF9B, NGEF, ELMO1, PKD2, RPS6KL1, NEURL1, ZNF804B, PILRB, SEL1L3, SYNDIG1, ARHGAP44, CEP43, STXBP5L, RGS7, ITPR1, ACER3, DHDDS,
SGCZ, RPH3A, CYRIB, SSH2, FAF1, GRIN2A, ARSG, TULP4, ATP2B2, CACNA1A, AIG1, GRAMD1B, GATAD2B, AGBL4, PATJ, RAI1, SCAI, INVS, TFCP2, KIAA1549L, SYTL2, LRRC8B, RAB11FIP3, SETBP1, VIPR2,
GAB4, IGSF21, CDC14C, SPTSSB, ABLIM2, DOK5, ADGRA1, BRINP1, OTUD7A, TNR, GALNT7, PPM1H, NCOR2, PTK2B, TTC7A, GALNT11, R3HDM2, MGAT5, BICD1, PRKCE, ABHD18, HLTF, CPNE9, METTL15P1, RAB40C,
SPATA7, PCNX2, JAZF1, TRPC1, NSMCE2, RASGRF1, TTLL11, EXT1, DCBLD2, SCMH1, GAB2, SLC7A6, IQSEC3, PALM2AKAP2, ATXN1, PRMT8, RALA, DAB2IP, ARID1A, UGGT2, CDC14B, CACNB4, KIAA1549, ENAH, TAMALIN,
RTN4RL1, MAML3, CABP1, PIGL, MAPK8, GABRG3, BICDL1, SLC8A3, KLHL22
